microRNA set: positive regulation of type II interferon-mediated signaling pathway (GO:0060335)
Species: Mus musculus
Database: miEAA, GO Annotations indirect mature

microRNAs (15):
- mmu-miR-883a-3p
- mmu-miR-3089-5p
- mmu-miR-1199-5p
- mmu-miR-876-5p
- mmu-miR-804
- mmu-miR-363-5p
- mmu-miR-759
- mmu-miR-665-3p
- mmu-miR-3473c
- mmu-miR-5135
- mmu-miR-146a-5p
- mmu-miR-883b-3p
- mmu-miR-1195
- mmu-miR-139-5p
- mmu-miR-3082-5p
